Set: TG(20:2n6/20:1(11Z)/20:3n6)
Species: Homo sapiens
Database: Harmonizome dataset HMDB Metabolites of Enzymes
Link: http://www.hmdb.ca/metabolites/HMDB53408
Set type: metabolite
Association: protein-metabolite associations by manual literature curation
Measurement: association by literature curation

Genes (34):
MTTP APOB PNLIPRP2 MOGAT3 CETP LIPC LPL LIPA DGAT1 LIPE MOGAT1 PNLIP CPT1A CPT1B P4HB SLC27A1 PNLIPRP1 DGAT2 CES1 APOA4 APOA1 CPT2 APOE CEL CD36
APOC3 PLB1 LIPF LIPG PNPLA3 PNPLA4 MOGAT2 MGLL APOA5
